Transcription factor: HEY2 (hes related family bHLH transcription factor with YRPW motif 2)
Species: Homo sapiens
Database: ChEA3 tissue library, lung
Content: genes co-expressed with the factor in samples of this tissue

Co-expressed genes (300):
QRFPR, DAZ1, DAZ4, SINHCAF, DAZ2, NGB, SP7, BOLA2P1, NEUROD4, HOXD11, KIR2DL1, NRTN, RP11-475E11.9, DDX12P, KIR3DL1, PRPF38B, KLHL14, PITX3, AC006538.4, RXRG, SRSF5, CXXC1, INSM1, SAFB, KLF2P3,
CTD-2139B15.1, PPP4R4, RP11-474G23.1, TMEM259, ZNRF2P3, RP11-49P4.7, OR10AE3P, DDX11, HNRNPA2B1, PPOX, HCG4P5, AC006486.9, RHOT2, PANK4, LUC7L2, KCNA1, AC005307.3, REV1, RRP7BP, CALR3, RP11-109L13.5, ITFG2, RTEL1, SRSF10, MAP3K14,
KIF4B, SULT4A1, DCAF8, PMS2P1, MYOM2, TCHH, SRSF2, RP11-22B23.1, S1PR5, H2AC10P, CTB-60B18.22, ELAVL4, KIR2DP1, DNAJA1, YBX3, H2AC3P, ID3, RP5-862P8.3, CROCCP4, KIR2DL3, GARIN5A, UNCX, C1QTNF8, AC145212.1, RBM39,
ELAVL2, XXBAC-BPG246D15.9, KCNH3, CHTF18, IFT80, DAP3, FOXN4, AC004987.10, KHDC4, FAM117A, VAX2, SNRNP70, RIPPLY2, WDR70, GBA2, DDX5, NCOA7, RAB28, RPS6KB2, OR8B9P, SEMA4D, DLX2, AURKB, TRIM9, GBX2,
ATXN7L2, ACAD9, LPCAT3, DCX, H2BC13, KLF14, PTPN1, PTCD3, MINDY4, MCIDAS, SRRM1, AF131216.1, KCNK15, SPANXN2, VSIG8, USP21, SP8, TGIF1, HMGN3, DNAAF19, PRIMA1, FBF1, RP11-96L14.8, ZNF767P, USP2,
TROAP, DDN, ABCC11, TPM3, MEOX1, DAMA-236L13.20, H2BC7, SCGB1D4, RP11-277P12.6, CTB-14A14.2, C21orf58, ADGRF3, TAF13, POLR2A, CRH, AJM1, PHF20, DPY19L2, RP11-77K12.1, HOXD9, KCNC3, SPOCK2, CT62, BRME1, WDR4,
PPM1E, KCTD13, GPHN, NME8, ST7L, NOP2, RCC1, RBM14-RBM4, CIMAP1B, ZNF786, RFX2, TTC21B, EYA2, KATNA1, FHIP1B, HAPLN2, ZBTB48, CCDC61, ANGPTL6, SSBP4, TFAP2A, LNP1, ODAD4, RP11-209A2.1, WT1,
PPFIA2, H1-10, DHX37, OTP, DNAJC11, KCNQ2, YJU2B, MTSS1, CLASRP, RBM15, RP1-169K13.3, SYCP2L, REC8, ZNF775, CRY2, SIGLEC7, STX16, MBD1, RP11-196G11.1, LRPPRC, JUNB, FGFBP2, PMS2P4, PEX14, H2AC11,
SH2D1B, MAT2A, RP11-259G18.1, CCR10, MORN1, FANCA, RP11-140C5.3, PRELID3BP7, MAP6, FBXO34, RP11-977G19.10, TFPI2, CASZ1, CROCCP2, XKR7, TRMT11, AC018712.2, CDK9, MUC15, BAIAP2, ADRA2C, PNKP, CFAP77, PIBF1, MEF2D,
VWA5B2, KIR3DL2, GJB7, NAGS, NR2C1, PAXBP1, EXOSC3, ARMC2, H3C8, BTBD17, RP3-422G23.4, NPTX2, TP73, ATP6V0A1, COQ8A, CRACDL, NELL1, CTC-512J12.6, ANKRD63, RNF182, ISYNA1, C1orf21, SART3, ODAD3, CAMKV,
C19orf81, NPY, LKAAEAR1, RP11-53M11.5, RNF31, RP11-123C21.3, CDCA3, WDR47, RP11-374M1.7, SLC15A2, MIIP, BRD8, DRD2, EMG1, MS4A8, H4C3, AC104532.2, RP11-305E17.4, ODF2, EGR1, TMEM217, PPAN, PMF1-BGLAP, ANKRD6, TUBGCP3,
H2BC4, TEKT4P2, KRT73, FBXO47, CYP4X1, TMT1A, H4C16, RANBP10, RING1, HNRNPM, PHOSPHO2, TAF15, NDOR1, FZR1, MARCHF7, RP11-1021N1.1, RBM19, ZRANB2, ZDHHC1, SYP, RP1-313L4.4, CFAP61, DISP3, ZCWPW1, FEZ1
